# MTF1 (metal regulatory transcription factor 1)

Organism: Homo sapiens
Source: ChEA3 tissue library, all tissues
Content: genes co-expressed with the factor in samples of this tissue

Co-expressed genes (300):
IL31, IL5, IL4, CCR8, TRAV26-2, BCL2A1, AC008850.3, LILRB2, RNF19B, NFKB1, IL1B, IRAK2, PIK3R5, ZC3H12A, GPR84, TLR2, PILRA, TNFAIP2, TNFRSF1B, PLAUR, TRAF1, MIS12, TNIP1, ADGRE2, AMPD3,
SGPP2, SLC43A2, NFKB2, SOD2, HCK, LILRB1, LYN, ICAM1, USP38, NINJ1, EMILIN2, ST7, LITAF, ADORA2A, DUSP12P1, CCR5, IL1RN, PIGT, CCRL2, SLAMF7, STX11, SSX13P, ITGAX, EHD1, SIGLEC9,
AQP9, NOD2, SLC15A3, SUSD6, PFKFB3, CXCL3, PTPN1, CD274, LILRB4, AC073310.4, TLR8, PTGS2, ACSL1, NCF2, CLEC4E, IER3, CXCL8, CXCL16, BCL3, C5AR1, OSCAR, TNF, PTPRE, LILRB3, SQOR,
RELB, SLC2A6, PIK3AP1, PIM3, LIPN, CD68, ADPGK, MSC, TPT1P2, GRAMD1A, IL10, LILRA6, TICAM1, SRC, LILRA3, SOCS3, GPR132, IFNGR2, NFKBIE, MMP19, KDM6B, SERPINB2, MX2, CCR1, NAMPTP1,
ACOD1, CEBPB, TRIM25, TOM1, SIGLEC1, PTAFR, AC104297.1, IRF5, BCL6, LACTB, SBNO2, AC013444.1, IL10RA, NAMPT, HELZ2, MXD1, PRKCD, BACH1, TLR4, ADA2, SIRPA, TYMP, FMNL1, PLEKHO2, CCNT1,
CTSS, TNFAIP8, ELL, CASP5, MFSD2A, ARHGAP31, VAV1, GBP2, RP3-388M5.8, FCGR1BP, N4BP1, RHOG, ARAP2, NLRP3, IL1A, DDX60L, SLC25A19, C3AR1, CTSZ, FGR, CYBB, CLEC6A, PRDX1, RUNX3, HNRNPA1P28,
CD300E, CLEC5A, IL17RA, SIGLEC14, MAP3K8, ELF4, THEMIS2, SLC11A1, DHX58, CD40, HCAR2, MCOLN2, IL27, TMEM127, SPI1, CD80, MMP9, ARAP1, ZNFX1, AC007325.1, P2RX7, AP5B1, CSRNP1, TREML4, DUSP5,
NIPAL4, GBP1, B4GALT5, GRN, MAN2B1, NIBAN1, HMGB3P14, HK3, RP11-368M16.6, AOAH, IFI30, TREM1, SPHK1, NFKBIZ, NPL, MICD, CDC42P3, PTPRJ, OR7E59P, CD4, RP11-51L5.2, APOBR, RNF144B, DRAM1, PLK3,
MOB3C, OLR1, ZNF267, RP11-200A13.2, SOCS1, PIK3CG, IL6R, FLAD1, ETV3, MYO1G, TRBV7-3, USP12, PSTPIP2, CHST11, ZMYND15, TMEM106A, MPEG1, KMO, ADGRE1, OASL, CSGALNACT2, ITGAM, PELI1, DENND5A, PRDX1P1,
NR4A3, RAB7B, FLVCR2, MAP2K3, CFLAR, IL6, USP8P1, SLC7A7, TNIP3, SLC25A28, AC002069.5, CSF2RB, FCER1G, PLEKHO1, LAPTM5, IFIT3, IRAK3, MYO9B, CD83, RAPH1, GK, NPM1P24, IRF1, PPP1R18, METRNL,
STK40, PLBD1, PLEK, MGAT1, TAP1, FCGR1A, FOSL2, LCP2, APOBEC3A, PLXNC1, CHST15, ABTB2, PARP12, PPARD, NEURL3, IGSF6, MAMLD1, FPR2, CD163, WAC, CYP27B1, LILRA5, PARP14, LIMK2, RASL11A,
SERPINB8, ZFYVE26, VASP, FCAR, LILRB5, LCP1, PTGER4, SIGLEC5, DOCK2, SAMSN1, MS4A7, GCH1, RHBDF2, GMIP, GM2A, ATP6V1B2, RASSF5, DSE, CXCL2, CSF1R, CD14, SEMA4A, SLAMF1, HSPA13, PLA2G7
